microRNA set: DNA replication origin binding (GO:0003688)
Species: Homo sapiens
Database: miEAA, GO Annotations indirect mature

microRNAs (353):
hsa-let-7a-2-3p, hsa-let-7a-5p, hsa-let-7b-5p, hsa-let-7c-5p, hsa-let-7g-3p, hsa-miR-1-3p, hsa-miR-100-5p, hsa-miR-103a-3p, hsa-miR-106a-3p, hsa-miR-106b-5p, hsa-miR-107, hsa-miR-10a-5p, hsa-miR-10b-5p, hsa-miR-1199-5p, hsa-miR-1200, hsa-miR-122-5p, hsa-miR-1225-5p, hsa-miR-1228-3p, hsa-miR-1229-5p, hsa-miR-124-3p, hsa-miR-1252-5p, hsa-miR-1255a, hsa-miR-1255b-5p, hsa-miR-125b-5p, hsa-miR-1273h-5p,
hsa-miR-1275, hsa-miR-128-3p, hsa-miR-1281, hsa-miR-1286, hsa-miR-1295b-5p, hsa-miR-1297, hsa-miR-1306-5p, hsa-miR-130a-3p, hsa-miR-130b-3p, hsa-miR-134-5p, hsa-miR-142-3p, hsa-miR-143-3p, hsa-miR-143-5p, hsa-miR-145-5p, hsa-miR-148b-3p, hsa-miR-149-3p, hsa-miR-149-5p, hsa-miR-15a-5p, hsa-miR-15b-5p, hsa-miR-16-5p, hsa-miR-185-5p, hsa-miR-186-5p, hsa-miR-1910-3p, hsa-miR-1910-5p, hsa-miR-1912-3p,
hsa-miR-192-5p, hsa-miR-193b-3p, hsa-miR-195-5p, hsa-miR-197-3p, hsa-miR-204-3p, hsa-miR-21-5p, hsa-miR-2114-3p, hsa-miR-214-3p, hsa-miR-215-3p, hsa-miR-215-5p, hsa-miR-216a-3p, hsa-miR-2392, hsa-miR-24-3p, hsa-miR-2467-3p, hsa-miR-25-3p, hsa-miR-2682-3p, hsa-miR-2682-5p, hsa-miR-26a-5p, hsa-miR-26b-5p, hsa-miR-27a-3p, hsa-miR-296-3p, hsa-miR-301a-3p, hsa-miR-301b-3p, hsa-miR-302f, hsa-miR-30b-3p,
hsa-miR-3118, hsa-miR-3120-5p, hsa-miR-3121-5p, hsa-miR-3123, hsa-miR-3130-5p, hsa-miR-3135b, hsa-miR-3136-5p, hsa-miR-3163, hsa-miR-3167, hsa-miR-3173-3p, hsa-miR-3177-5p, hsa-miR-3190-5p, hsa-miR-3192-5p, hsa-miR-3194-3p, hsa-miR-3197, hsa-miR-32-5p, hsa-miR-320a-3p, hsa-miR-324-5p, hsa-miR-326, hsa-miR-330-3p, hsa-miR-330-5p, hsa-miR-331-3p, hsa-miR-335-3p, hsa-miR-338-3p, hsa-miR-339-5p,
hsa-miR-340-3p, hsa-miR-34a-5p, hsa-miR-34b-5p, hsa-miR-361-3p, hsa-miR-3613-3p, hsa-miR-3614-5p, hsa-miR-3650, hsa-miR-3652, hsa-miR-3658, hsa-miR-3664-3p, hsa-miR-3664-5p, hsa-miR-3665, hsa-miR-3666, hsa-miR-3667-5p, hsa-miR-3681-3p, hsa-miR-3689a-3p, hsa-miR-3689b-3p, hsa-miR-3689c, hsa-miR-3689d, hsa-miR-3692-5p, hsa-miR-371a-5p, hsa-miR-371b-5p, hsa-miR-372-5p, hsa-miR-373-5p, hsa-miR-376c-3p,
hsa-miR-377-5p, hsa-miR-383-3p, hsa-miR-3914, hsa-miR-3926, hsa-miR-3928-3p, hsa-miR-3944-5p, hsa-miR-3977, hsa-miR-424-5p, hsa-miR-4257, hsa-miR-4271, hsa-miR-4275, hsa-miR-4280, hsa-miR-4284, hsa-miR-4289, hsa-miR-4295, hsa-miR-4306, hsa-miR-4311, hsa-miR-4314, hsa-miR-4324, hsa-miR-4421, hsa-miR-4423-3p, hsa-miR-4430, hsa-miR-4432, hsa-miR-4434, hsa-miR-4439,
hsa-miR-4443, hsa-miR-4446-3p, hsa-miR-4465, hsa-miR-4476, hsa-miR-4482-5p, hsa-miR-4486, hsa-miR-449c-5p, hsa-miR-4504, hsa-miR-4505, hsa-miR-4506, hsa-miR-4513, hsa-miR-4516, hsa-miR-451b, hsa-miR-4522, hsa-miR-4524a-3p, hsa-miR-4524a-5p, hsa-miR-4524b-5p, hsa-miR-4525, hsa-miR-4530, hsa-miR-4533, hsa-miR-4537, hsa-miR-454-3p, hsa-miR-4540, hsa-miR-455-3p, hsa-miR-4639-3p,
hsa-miR-4642, hsa-miR-4644, hsa-miR-4646-5p, hsa-miR-4649-5p, hsa-miR-4665-5p, hsa-miR-4666a-5p, hsa-miR-4666b, hsa-miR-4676-5p, hsa-miR-4684-3p, hsa-miR-4684-5p, hsa-miR-4685-5p, hsa-miR-4695-3p, hsa-miR-4696, hsa-miR-4711-3p, hsa-miR-4719, hsa-miR-4722-5p, hsa-miR-4723-5p, hsa-miR-4725-3p, hsa-miR-4725-5p, hsa-miR-4728-5p, hsa-miR-4733-5p, hsa-miR-4747-5p, hsa-miR-4756-3p, hsa-miR-4766-5p, hsa-miR-4768-3p,
hsa-miR-4770, hsa-miR-4779, hsa-miR-4786-3p, hsa-miR-4786-5p, hsa-miR-4797-5p, hsa-miR-488-3p, hsa-miR-497-5p, hsa-miR-498-5p, hsa-miR-5003-3p, hsa-miR-500b-3p, hsa-miR-501-5p, hsa-miR-5010-5p, hsa-miR-503-3p, hsa-miR-503-5p, hsa-miR-504-3p, hsa-miR-505-3p, hsa-miR-508-5p, hsa-miR-5092, hsa-miR-510-5p, hsa-miR-511-5p, hsa-miR-513b-5p, hsa-miR-514a-5p, hsa-miR-5187-5p, hsa-miR-5195-3p, hsa-miR-5196-5p,
hsa-miR-539-5p, hsa-miR-541-3p, hsa-miR-544b, hsa-miR-548aa, hsa-miR-548ad-3p, hsa-miR-548an, hsa-miR-548ap-3p, hsa-miR-548as-3p, hsa-miR-548at-3p, hsa-miR-548ay-3p, hsa-miR-548c-3p, hsa-miR-548s, hsa-miR-548t-3p, hsa-miR-5580-5p, hsa-miR-5582-5p, hsa-miR-5586-5p, hsa-miR-5589-3p, hsa-miR-5589-5p, hsa-miR-562, hsa-miR-564, hsa-miR-5681a, hsa-miR-5691, hsa-miR-5693, hsa-miR-5698, hsa-miR-5699-3p,
hsa-miR-5700, hsa-miR-5703, hsa-miR-575, hsa-miR-5787, hsa-miR-590-5p, hsa-miR-593-3p, hsa-miR-6079, hsa-miR-6086, hsa-miR-6088, hsa-miR-6089, hsa-miR-615-3p, hsa-miR-616-5p, hsa-miR-619-5p, hsa-miR-625-5p, hsa-miR-646, hsa-miR-6499-3p, hsa-miR-6500-3p, hsa-miR-6501-3p, hsa-miR-6506-5p, hsa-miR-651-3p, hsa-miR-6510-3p, hsa-miR-6511a-5p, hsa-miR-6512-3p, hsa-miR-6513-3p, hsa-miR-6515-5p,
hsa-miR-6516-3p, hsa-miR-654-5p, hsa-miR-657, hsa-miR-661, hsa-miR-671-5p, hsa-miR-6720-5p, hsa-miR-6721-5p, hsa-miR-6728-3p, hsa-miR-6728-5p, hsa-miR-6729-5p, hsa-miR-6730-5p, hsa-miR-6731-5p, hsa-miR-6732-3p, hsa-miR-6736-3p, hsa-miR-675-5p, hsa-miR-6751-3p, hsa-miR-6762-3p, hsa-miR-6765-5p, hsa-miR-6770-5p, hsa-miR-6771-3p, hsa-miR-6773-3p, hsa-miR-6779-5p, hsa-miR-6780a-5p, hsa-miR-6780b-5p, hsa-miR-6781-3p,
hsa-miR-6783-5p, hsa-miR-6785-5p, hsa-miR-6787-3p, hsa-miR-6794-3p, hsa-miR-6799-5p, hsa-miR-6805-3p, hsa-miR-6808-5p, hsa-miR-6818-3p, hsa-miR-6823-3p, hsa-miR-6827-3p, hsa-miR-6828-5p, hsa-miR-6829-5p, hsa-miR-6830-3p, hsa-miR-6837-5p, hsa-miR-6838-3p, hsa-miR-6838-5p, hsa-miR-6841-5p, hsa-miR-6842-3p, hsa-miR-6849-3p, hsa-miR-6855-3p, hsa-miR-6857-3p, hsa-miR-6870-5p, hsa-miR-6876-5p, hsa-miR-6879-3p, hsa-miR-6882-3p,
hsa-miR-6883-5p, hsa-miR-6885-3p, hsa-miR-6888-3p, hsa-miR-6891-5p, hsa-miR-6893-5p, hsa-miR-6894-5p, hsa-miR-6895-3p, hsa-miR-7106-5p, hsa-miR-7111-5p, hsa-miR-7154-3p, hsa-miR-744-5p, hsa-miR-765, hsa-miR-766-3p, hsa-miR-766-5p, hsa-miR-7703, hsa-miR-7849-3p, hsa-miR-7851-3p, hsa-miR-8085, hsa-miR-873-5p, hsa-miR-876-5p, hsa-miR-877-5p, hsa-miR-889-5p, hsa-miR-92a-3p, hsa-miR-92b-3p, hsa-miR-93-3p,
hsa-miR-939-3p, hsa-miR-940, hsa-miR-99a-5p
